Organism: Homo sapiens
Source: Gene Ontology annotations
Aspect: biological process
Evidence codes: EXP inferred from experiment; IBA biological aspect of ancestor; IDA direct assay; IEA electronic annotation; IPI physical interaction; ISS sequence or structural similarity

Genes annotated directly (54):
- ACACA (acetyl-CoA carboxylase alpha): involved in, ISS; IEA; ISS PMID:20952656
- ACACB (acetyl-CoA carboxylase beta): involved in, IDA PMID:20952656
- ACOT13 (acyl-CoA thioesterase 13): involved in, IPI with ACOT13 PMID:16934754; IPI with ACOT13 PMID:19170545
- ALDH1A2 (aldehyde dehydrogenase 1 family member A2): involved in, IDA PMID:29240402
- ALDH1A3 (aldehyde dehydrogenase 1 family member A3): involved in, IDA PMID:27759097
- ALDH9A1 (aldehyde dehydrogenase 9 family member A1): involved in, IDA PMID:30914451
- APIP (APAF1 interacting protein): involved in, IDA PMID:24367089
- APPL2 (adaptor protein, phosphotyrosine interacting with PH domain and leucine zipper 2): involved in, IDA PMID:23055524
- AQP10 (aquaporin 10): involved in, IDA PMID:30420639
- AQP2 (aquaporin 2): involved in, IDA PMID:24733887
- AQP4 (aquaporin 4): involved in, IDA PMID:19383790
- AQP5 (aquaporin 5): involved in, IDA PMID:18768791; IDA PMID:26569106
- B2M (beta-2-microglobulin): involved in, IPI with B2M (has input B2M) PMID:28468825
- CBR4 (carbonyl reductase 4): involved in, IDA PMID:19000905
- CBY1 (chibby 1, beta catenin antagonist): involved in, IDA PMID:21182262
- CRYZ (crystallin zeta): involved in, IPI with CRYZ PMID:17497241
- CTH (cystathionine gamma-lyase): involved in, IPI with CTH PMID:19019829
- DEFA5 (defensin alpha 5): involved in, IDA PMID:23163963
- DNM1 (dynamin 1): involved in, IDA PMID:9362482
- GBP5 (guanylate binding protein 5): involved in, IDA PMID:22461501
- GLS (glutaminase): involved in, IDA PMID:22049910; IEA
- GNMT (glycine N-methyltransferase): involved in, IBA
- GRIA3 (glutamate ionotropic receptor AMPA type subunit 3): involved in, IDA PMID:17989220
- HCN1 (hyperpolarization activated cyclic nucleotide gated potassium channel 1): involved in, IDA PMID:28086084
- HPRT1 (hypoxanthine phosphoribosyltransferase 1): involved in, IPI with HPRT1 PMID:15990111
- HSD17B10 (hydroxysteroid 17-beta dehydrogenase 10): involved in, IDA PMID:25925575
- ICAM5 (intercellular adhesion molecule 5): involved in, IDA PMID:10893271
- ITPR1 (inositol 1,4,5-trisphosphate receptor type 1): involved in, ISS; IEA
- ITPR3 (inositol 1,4,5-trisphosphate receptor type 3): involved in, IDA PMID:37898605
- KCNJ12 (potassium inwardly rectifying channel subfamily J member 12): involved in, IDA PMID:21874019
- KCNJ2 (potassium inwardly rectifying channel subfamily J member 2): involved in, IDA PMID:20921230; IDA PMID:36149965
- KCNN4 (potassium calcium-activated channel subfamily N member 4): involved in, IDA PMID:29724949
- KCNT1 (potassium sodium-activated channel subfamily T member 1): involved in, IDA PMID:37494189
- MAT1A (methionine adenosyltransferase 1A): involved in, IDA PMID:23425511
- MCOLN1 (mucolipin TRP cation channel 1): involved in, IDA PMID:29019983; IEA
- ME1 (malic enzyme 1): involved in, IDA PMID:7757881
- OSBPL2 (oxysterol binding protein like 2): involved in, IDA PMID:30581148
- PALB2 (partner and localizer of BRCA2): involved in, EXP PMID:39584160
- PKD2 (polycystin 2, transient receptor potential cation channel): involved in, IDA PMID:28092368; IEA
- PKD2L1 (polycystin 2 like 1, transient receptor potential cation channel): involved in, IDA PMID:30004384; IEA
- SAMHD1 (SAM and HD domain containing deoxynucleoside triphosphate triphosphohydrolase 1): involved in, IDA PMID:23601106; IDA PMID:24217394; IDA PMID:26294762; IEA
- SHMT1 (serine hydroxymethyltransferase 1): involved in, IDA PMID:24698160; IDA PMID:30035852; IDA PMID:38996576; IEA
- SHMT2 (serine hydroxymethyltransferase 2): involved in, IDA PMID:29180469; IEA
- SOD2 (superoxide dismutase 2): involved in, IPI with SOD2 PMID:19265433
- SSBP1 (single stranded DNA binding protein 1): involved in, IDA PMID:31550240
- SYCP1 (synaptonemal complex protein 1): involved in, IDA PMID:29915389
- TDO2 (tryptophan 2,3-dioxygenase): involved in, IDA PMID:27762317; IDA PMID:28285122
- THG1L (tRNA-histidine guanylyltransferase 1 like): involved in, IPI with THG1L PMID:21059936
- TK1 (thymidine kinase 1): involved in, IDA PMID:14697231; IPI with TK1 PMID:17407781
- TRPA1 (transient receptor potential cation channel subfamily A member 1): involved in, IDA PMID:25855297
- TRPM2 (transient receptor potential cation channel subfamily M member 2): involved in, IDA PMID:30467180
- TRPM4 (transient receptor potential cation channel subfamily M member 4): involved in, IDA PMID:29211723; IDA PMID:29217581; IEA
- UPB1 (beta-ureidopropionase 1): involved in, IDA PMID:29976570
- USP16 (ubiquitin specific peptidase 16): involved in, IPI with USP16 PMID:17914355; IEA

Genes annotated directly: involved in, ISS (9):
- TRPV1 (transient receptor potential cation channel subfamily V member 1)
- TRPM3 (transient receptor potential cation channel subfamily M member 3)
- GOLGA2 (golgin A2)
- TRPV5 (transient receptor potential cation channel subfamily V member 5)
- RYR1 (ryanodine receptor 1)
- RYR3 (ryanodine receptor 3)
- KIF25 (kinesin family member 25)
- ALDOA (aldolase, fructose-bisphosphate A)
- UBB (ubiquitin B)

Genes annotated directly: involved in, IEA (6):
CRTC2, EVL, CRTC3, VASP, TRPM7, CRTC1

GO term: protein homotetramerization
The formation of a protein homotetramer, a macromolecular structure consisting of four noncovalently associated identical subunits.
Identifier: GO:0051289
Synonyms: protein homotetramer assembly; protein homotetramer biosynthesis; protein homotetramer biosynthetic process; protein homotetramer formation
Parent terms: is a protein homooligomerization; is a protein tetramerization
